# mitochondrial fragmentation involved in apoptotic process (GO:0043653)

Organism: Homo sapiens
Source: miEAA, GO Annotations indirect mature

microRNAs (137):
- hsa-miR-1-3p
- hsa-miR-103a-3p
- hsa-miR-106a-3p
- hsa-miR-106b-5p
- hsa-miR-10a-5p
- hsa-miR-1203
- hsa-miR-122-5p
- hsa-miR-124-3p
- hsa-miR-1279
- hsa-miR-128-3p
- hsa-miR-130a-3p
- hsa-miR-130b-3p
- hsa-miR-1323
- hsa-miR-133a-5p
- hsa-miR-1343-5p
- hsa-miR-138-5p
- hsa-miR-145-5p
- hsa-miR-1468-3p
- hsa-miR-146a-5p
- hsa-miR-146b-5p
- hsa-miR-148a-3p
- hsa-miR-148b-3p
- hsa-miR-149-5p
- hsa-miR-155-5p
- hsa-miR-15b-5p
- hsa-miR-17-5p
- hsa-miR-181a-5p
- hsa-miR-1827
- hsa-miR-186-5p
- hsa-miR-193a-3p
- hsa-miR-19a-3p
- hsa-miR-19b-3p
- hsa-miR-200a-3p
- hsa-miR-203b-3p
- hsa-miR-20a-5p
- hsa-miR-20b-5p
- hsa-miR-21-5p
- hsa-miR-210-3p
- hsa-miR-214-3p
- hsa-miR-219b-3p
- hsa-miR-221-3p
- hsa-miR-24-3p
- hsa-miR-25-3p
- hsa-miR-25-5p
- hsa-miR-27a-3p
- hsa-miR-27b-3p
- hsa-miR-298
- hsa-miR-301a-3p
- hsa-miR-301b-3p
- hsa-miR-302b-3p
- hsa-miR-302d-3p
- hsa-miR-302f
- hsa-miR-30a-5p
- hsa-miR-3140-5p
- hsa-miR-3150a-3p
- hsa-miR-3153
- hsa-miR-3175
- hsa-miR-32-5p
- hsa-miR-342-3p
- hsa-miR-34a-5p
- hsa-miR-363-3p
- hsa-miR-3646
- hsa-miR-3659
- hsa-miR-365a-3p
- hsa-miR-3662
- hsa-miR-3666
- hsa-miR-367-3p
- hsa-miR-3689d
- hsa-miR-372-3p
- hsa-miR-4295
- hsa-miR-4539
- hsa-miR-454-3p
- hsa-miR-4649-3p
- hsa-miR-4658
- hsa-miR-4667-5p
- hsa-miR-4668-5p
- hsa-miR-4669
- hsa-miR-4681
- hsa-miR-4700-5p
- hsa-miR-4722-5p
- hsa-miR-4731-5p
- hsa-miR-4738-3p
- hsa-miR-4768-3p
- hsa-miR-4789-3p
- hsa-miR-484
- hsa-miR-493-3p
- hsa-miR-499a-3p
- hsa-miR-499b-3p
- hsa-miR-504-5p
- hsa-miR-505-3p
- hsa-miR-505-5p
- hsa-miR-519a-3p
- hsa-miR-519b-3p
- hsa-miR-519c-3p
- hsa-miR-519d-3p
- hsa-miR-548aa
- hsa-miR-548aj-5p
- hsa-miR-548ap-3p
- hsa-miR-548av-3p
- hsa-miR-548aw
- hsa-miR-548f-5p
- hsa-miR-548g-5p
- hsa-miR-548o-3p
- hsa-miR-548t-3p
- hsa-miR-548x-5p
- hsa-miR-5580-3p
- hsa-miR-5589-3p
- hsa-miR-5589-5p
- hsa-miR-5680
- hsa-miR-574-5p
- hsa-miR-583
- hsa-miR-590-3p
- hsa-miR-593-5p
- hsa-miR-6131
- hsa-miR-615-3p
- hsa-miR-658
- hsa-miR-6733-5p
- hsa-miR-6739-5p
- hsa-miR-6763-5p
- hsa-miR-6768-5p
- hsa-miR-6790-5p
- hsa-miR-6808-5p
- hsa-miR-6825-5p
- hsa-miR-6851-5p
- hsa-miR-6893-5p
- hsa-miR-7-5p
- hsa-miR-7158-3p
- hsa-miR-760
- hsa-miR-766-3p
- hsa-miR-8064
- hsa-miR-8089
- hsa-miR-877-3p
- hsa-miR-92a-3p
- hsa-miR-92b-3p
- hsa-miR-93-5p
- hsa-miR-939-5p
- hsa-miR-940
